# migratory

Organism: Homo sapiens
Source: Harmonizome dataset GeneRIF Biological Term Annotations
Set type: biological term
Association: gene-biological term associations from literature-supported statements describing functions of genes
Measurement: association by literature curation

Genes (195):
AAMP, ADAM15, ADAM9, ADGRG1, AGER, AJAP1, AKT1, AKT2, ANGPT1, ANGPT2, ANOS1, ANPEP, APC, AR, ARHGEF7, ARPC4, BCL2, BCL2L2, BTG2, CAMP, CCL16, CCL2, CCL21, CCR1, CCR2,
CCR7, CD244, CD247, CD38, CD63, CDC42, CDH1, CDH2, CDH3, CHRM4, CREB1, CTBP1, CTNNB1, CX3CR1, CXCL12, CXCL8, CXCR4, DCX, DLC1, DPP4, DZIP3, EGF, EGFR, EPO, EPS8,
ERBB2, ERBB3, ESR1, ESRRA, FAP, FGF10, FGF2, FHL2, FLT1, FLT3LG, FN1, FOSL1, FPR3, FZD7, GABRP, GDF2, GFAP, GSK3B, HBEGF, HIF1A, HMGB1, HOXA7, HRH4, HVCN1, ICAM1,
ICAM3, ICOS, IGF1, IGF1R, IL17A, IL18, IL1B, IL2, IL24, IL6, ITGA6, ITGAV, ITGAX, ITGB1, ITGB2, ITGB3, KDR, KLF4, KLRK1, KRT79, L1CAM, LASP1, LCN2, LEF1, LPAR1,
LPAR2, MAPK1, MAPK3, MAPK7, ME1, MIA3, MIR148A, MIR155, MIR21, MITF, MMP1, MMP13, MMP2, MMP28, MMP9, MTOR, MUC1, MYC, MYH10, MYO6, NAA10, NFKB1, NOTCH1, NRG1, NTS,
ODAM, OPTN, ORAI1, PAFAH1B1, PARD6A, PDPN, PEBP1, PECAM1, PHF8, PIK3CG, PLA2G2A, PLAU, PLAUR, PLD2, PRDM1, PREX1, PRKCB, PRND, PRRX1, PTK2, PTK2B, PTP4A3, PTPN11, PTRH2, RAC1,
RAP1GAP, RELB, RHOA, RND3, ROCK1, RPS6KB1, RPSA, S100A4, S1PR1, SASH1, SDC2, SDC4, SEMA3G, SERPINA5, SERPINE1, SIRT2, SLC9A1, SMAD7, SMN1, SNAI2, SOD2, SP1, SPHK1, SPP1, ST3GAL4,
STIM2, TBXA2R, TEK, TERF2, TFPI, TFPI2, TGFB1, TGFBR1, TGFBR2, TIAM1, TNF, TNFSF13, TNN, TRIP6, VAV1, VCAM1, VHL, VWA5A, WNT11, XDH
